# protein repair

Organism: Pseudomonas aeruginosa PAO1
Source: Gene Ontology annotations
Aspect: biological process
Evidence codes: IEA electronic annotation

The process of restoring a protein to its original state after damage by such things as oxidation or spontaneous decomposition of residues.

Genes annotated directly: involved in, IEA (5):
- PA1135 (molecular chaperone Hsp31/glyoxalase)
- PA2827 (methionine sulfoxide reductase B)
- PA4691 (sulfite oxidase subunit YedZ)
- PA4692 (sulfite oxidase subunit YedY)
- pcm (protein-L-isoaspartate O-methyltransferase)

Identifier: GO:0030091
Parent terms: is a protein metabolic process
